Organism: Mus musculus
Source: RegNetwork

Targets (7):
Akp3, Alpi, Alpl, Alppl2, Lmo1, Lmo2, Tcf3

Regulator: Lyl1 (lymphoblastomic leukemia 1)
